# GOMF_HISTONE_H4K16AC_READER_ACTIVITY

Organism: Homo sapiens
Source: MSigDB 2026.2.Hs, GO molecular function

histone H4K16ac reader activity

Members (6):
- BAZ2A (bromodomain adjacent to zinc finger domain 2A)
- BRD4 (bromodomain containing 4)
- DPF2 (double PHD fingers 2)
- MSL3 (MSL complex subunit 3)
- MSL3B (MSL complex subunit 3B)
- TAF1 (TATA-box binding protein associated factor 1)

Exact source: GO:0140046
